GSK3B
Homo sapiens, miEAA, NPInter mature

microRNAs (78):
- hsa-miR-1245a
- hsa-miR-1260a
- hsa-miR-1260b
- hsa-miR-128-3p
- hsa-miR-129-2-3p
- hsa-miR-1297
- hsa-miR-130a-3p
- hsa-miR-130b-3p
- hsa-miR-140-3p
- hsa-miR-145-3p
- hsa-miR-146a-3p
- hsa-miR-146b-5p
- hsa-miR-148b-3p
- hsa-miR-154-3p
- hsa-miR-199a-5p
- hsa-miR-199b-5p
- hsa-miR-208a-3p
- hsa-miR-208b-3p
- hsa-miR-216a-3p
- hsa-miR-218-1-3p
- hsa-miR-22-3p
- hsa-miR-224-5p
- hsa-miR-24-2-5p
- hsa-miR-26a-2-3p
- hsa-miR-26b-3p
- hsa-miR-27a-3p
- hsa-miR-27b-3p
- hsa-miR-29a-3p
- hsa-miR-29b-2-5p
- hsa-miR-29c-3p
- hsa-miR-301a-3p
- hsa-miR-301b-3p
- hsa-miR-30a-3p
- hsa-miR-30b-3p
- hsa-miR-30c-1-3p
- hsa-miR-30d-3p
- hsa-miR-30e-3p
- hsa-miR-3129-5p
- hsa-miR-3164
- hsa-miR-34a-3p
- hsa-miR-34c-5p
- hsa-miR-361-3p
- hsa-miR-362-3p
- hsa-miR-3666
- hsa-miR-3681-3p
- hsa-miR-374c-5p
- hsa-miR-377-3p
- hsa-miR-378c
- hsa-miR-409-5p
- hsa-miR-425-5p
- hsa-miR-4264
- hsa-miR-4295
- hsa-miR-4465
- hsa-miR-449a
- hsa-miR-449b-3p
- hsa-miR-450b-3p
- hsa-miR-454-3p
- hsa-miR-455-3p
- hsa-miR-489-3p
- hsa-miR-493-5p
- hsa-miR-494-3p
- hsa-miR-499a-3p
- hsa-miR-500b-5p
- hsa-miR-5195-3p
- hsa-miR-543
- hsa-miR-548c-3p
- hsa-miR-548k
- hsa-miR-548l
- hsa-miR-548n
- hsa-miR-568
- hsa-miR-619-3p
- hsa-miR-622
- hsa-miR-631
- hsa-miR-643
- hsa-miR-655-3p
- hsa-miR-7153-5p
- hsa-miR-769-3p
- hsa-miR-877-3p
